GO term: retrotrapezoid nucleus neuron differentiation
Species: Mus musculus
Database: Gene Ontology annotations
Description: The process in which a relatively unspecialized cell acquires specialized features of a neuron whose cell body resides in the retrotrapezoid nucleus.
Identifier: GO:0061452
Parent terms: is a central nervous system neuron differentiation; part of retrotrapezoid nucleus development
Aspect: biological process
Evidence codes: IMP mutant phenotype

Genes annotated directly (1):
- Phox2b (paired-like homeobox 2b): involved in, IMP PMID:19940179
